developmental delay with variable neurologic and brain abnormalities
Homo sapiens, GenCC gene-disease validity submissions

Identifier: MONDO:0859218

Genes (1):
- LMBRD2 (LMBR1 domain containing 2): moderate (autosomal dominant, Ambry Genetics); strong (autosomal dominant, Labcorp Genetics (formerly Invitae)) PMID:28333917 PMID:32820033; limited (autosomal dominant, G2P) PMID:32820033; strong (autosomal dominant, PanelApp Australia) PMID:32820033
